Organism: Homo sapiens
Source: Enrichr library BioPlex 2017
Set type: proteins that physically interact with the named protein or belong to its complex
Resource: http://bioplex.hms.harvard.edu/

Genes (26):
- SLC25A20 (solute carrier family 25 member 20)
- POLR3C (RNA polymerase III subunit C)
- PIH1D1 (PIH1 domain containing 1)
- SLC25A14 (solute carrier family 25 member 14)
- GNB2 (G protein subunit beta 2)
- TUBA4A (tubulin alpha 4a)
- POLR3GL (RNA polymerase III subunit GL)
- POLR3B (RNA polymerase III subunit B)
- CYP2E1 (cytochrome P450 family 2 subfamily E member 1)
- GPN3 (GPN-loop GTPase 3)
- GIMAP8 (GTPase, IMAP family member 8)
- ACAD11 (acyl-CoA dehydrogenase family member 11)
- POLR3D (RNA polymerase III subunit D)
- POLR3K (RNA polymerase III subunit K)
- POLR2E (RNA polymerase II, I and III subunit E)
- PPP1CA (protein phosphatase 1 catalytic subunit alpha)
- BAG5 (BAG cochaperone 5)
- POLR3A (RNA polymerase III subunit A)
- POLR3F (RNA polymerase III subunit F)
- UXT (ubiquitously expressed prefoldin like chaperone)
- PPP1CC (protein phosphatase 1 catalytic subunit gamma)
- CRCP (CGRP receptor component)
- POLR1C (RNA polymerase I and III subunit C)
- GTF3C3 (general transcription factor IIIC subunit 3)
- POLR3H (RNA polymerase III subunit H)
- POLR3G (RNA polymerase III subunit G)

Gene list: POLR3E
